# POU3F4 (POU class 3 homeobox 4)

Organism: Homo sapiens
Source: ChEA3 tissue library, osteoblast
Content: genes co-expressed with the factor in samples of this tissue

Co-expressed genes (300):
NANOGP7, LCE3A, ABCB10P3, SPATA31D1, SERTM2, APOOP2, TRAV12-2, RP11-524L6.4, KRTAP13-1, ARHGEF15, OR51F1, AC021021.1, RP11-564P9.1, OR8K5, OR4D11, RP11-338L22.3, FDCSP, CACNG7, AP006288.1, KRTAP6-2, LA16C-13E4.3, RP1-273P12.1, RP11-552J9.11, TFAP2D, AC005255.5,
CLDN17, COX6CP12, DEFB133, MTCO2P8, MTCYBP27, NDUFA5P12, OR2T12, OR7G15P, OTOR, RP1-69B13.2, RP11-299H22.4, RP11-416K24.1, RP11-44F14.4, RP4-639J15.2, RP5-947P14.2, RPEP5, RPL7P54, TRAJ9, TRAV7, VN1R76P, YPEL5P1, BOLA2P1, RP11-261B23.1, MTND4LP11, OR10J2P,
OR10J8P, RP11-163O19.16, RP11-864G5.8, OR10G1P, OR4A40P, OR52P2P, RP11-138H8.4, RP11-573M3.4, RPL12P3, CTD-2139B15.1, EPHX4, RP11-666O2.1, IFNWP9, KRTAP8-1, RP11-15J23.1, RP11-1152B5.1, ATP5PFP1, DNTT, CD8B2, OR10T1P, RP1-32I10.11, CEACAMP6, ZNF735, AC010731.6, RP11-173M1.3,
OR4N5, SPOCK3, RP11-293F5.8, RP11-471G13.2, PAK5, MSGN1, SPANXD, RAD1P1, HSD3BP1, CXCL9, TAS2R62P, OR2G3, HAO1, RP11-93L14.1, XXBAC-BPG32J3.22, CTC-295J13.3, FRG2MP, RP11-655G22.2, RP11-708H21.1, TRAV37, MTND6P7, DUX4L9, RP11-59E19.3, IL1RAPL2, RP11-505O17.1,
CYLC1, MTATP6P31, OR4C15, RP11-131O15.2, IL36A, MUC7, OOSP2, GPRC5C, KCNN3, NPPB, BNIP3P18, MTND4P6, PPP2R2C, HTR1A, CYP11B2, TNIP3, TMEM132B, STOX2, HCN4, RCC2P3, MORC1, ZFP64P1, SIGLEC6, DSG4, GUCA1C,
RP11-299H22.3, CUBNP2, SPRR2A, RP11-756D7.1, PLPP2, RP11-529A4.4, SLC31A1P1, MEMO1P4, ADAMTS18, ODAPH, PXDNL, GABRA5, AC097463.1, RP13-977E11.1, OR4D10, OR4A16, GDPD1, NIFKP4, VDAC1P10, CFL1P7, CTD-2309H9.4, GSTA11P, QTRT1P1, RP11-790I12.4, TRBV24OR9-2,
C3orf85, TPRX2, FBXL16, ABAT, MTND1P2, ALG1L14P, APOOP4, ARF4P4, B4GALNT2P1, BNIP3P23, CCNHP1, CFTRP1, CTD-2049O17.1, MRPS35P2, MTCYBP11, OR2L6P, OR2V1, OR5H7P, RBM48P1, RP11-210L7.1, RP11-265D20.1, RP11-342A23.1, RP11-585K6.2, RP11-856M7.7, AC063979.1,
ASH2LP1, NDUFS5P2, OR13C5, RP11-325O24.1, RP11-440D17.2, DTX1, IL36B, DCDC2C, ANKRD34B, AC018512.1, NDFIP1P1, OOSP1, CLEC19A, TREML4, NXNP1, ELSPBP1, DRP2, VIPR1, TFEC, SERPINB2, SERPINA9, SDK2, AC007322.1, ABC7-42418200C9.1, IL36RN,
SPANXN3, TRBV30, OR9I2P, STRA8, MAP7D2, SOD1P2, RP11-383B24.3, DNM1P38, KCNA2, PGAM1P1, SLCO2B1, LCP1, SERPINA12, HTR2C, RP11-84O12.3, AC009518.3, OR51R1P, SLC25A18, ITGB3, EEF1A1P31, CNOT4P1, RP11-419M24.4, SOX17, AKR1C5P, CH17-248H7.2,
NRG3, HSPD1P14, DPP6, VAX1, MINAR2, MTND4P5, BEX1, ENTHD1, SIGLEC9, RP11-407A16.1, NRK, AC010731.4, KCNA3, MTHFD2P3, PNLIPRP3, SLC45A2, CHST5, FFAR2, TRIM51HP, GOLGA8F, ATP8A2, RP1-253B10.1, RP11-747H12.1, AC003973.1, TUBB8P7,
AIFM1P1, CEACAMP7, RP11-82H13.2, KLF2P3, KCTD8, MTCO3P24, RP11-440J4.2, AC009237.17, AC009238.7, NLRP5, SLC44A5, RP11-629O1.4, AC005237.2, RAP1GAP, ELAVL3, OR7E129P, RP11-126O22.5, KRTAP2-4, RP11-178H8.3, GRIA4, RP11-341D18.5, KIAA0408, MPZL3, AC008686.1, KCTD4,
ANKEF1, MTHFD2P1, OR13G1, RP11-241F15.9, P2RY1, KRTAP4-5, ADAMDEC1, RP11-360O19.1, RP11-57A24.2, IMMP1LP2, ANKS1B, PHOSPHO1, AMTN, PRAMEF20, RP11-354K4.1, NAP1L2, RP11-93O17.2, RP11-561O4.1, LRRN3, RP11-521D12.4, RPL17P12, SUPT20HL2, OR52A4P, OPRK1, CTD-2320J21.1
